Gene set: bladder carcinoma
Species: Homo sapiens
Database: Harmonizome dataset GWASdb SNP-Disease Associations
Description: A carcinoma that forms in tissues of the bladder.. Bladder carcinoma is a carcinoma arising from the bladder epithelium. Approximately 90% of the bladder carcinomas are transitional cell carcinomas. The remainder are squamous cell carcinomas, adenocarcinomas and small cell neuroendocrine carcinomas.|A carcinoma that arises_from tissues of the bladder.|A carcinoma arising from the bladder epithelium. Approximately 90% of the bladder carcinomas are transitional cell carcinomas. The remainder are squamous cell carcinomas, adenocarcinomas and small cell neuroendocrine carcinomas. (Experimental Factor Ontology, EFO_0000292)
Link: http://jjwanglab.org/gwasdb/gwasdb2/gwasdb2/go_trait/DOID:4007
Set type: disease
Association: gene-disease associations by manual GWAS curation
Measurement: genetic association by data aggregation from genome-wide association and other genetic association studies

Genes (36):
TACC3, PSCA, CLPTM1L, SLC14A1, MYNN, LSP1, UGT1A10, CDKAL1, PAG1, MEOX2, MCF2L, ENPEP, CCDC3, COL13A1, LRRC31, ABLIM1, SNAP47, LOC100507462, BIN2, RGS6, CELA1, FUT2, KIRREL3, NIBAN1, ST8SIA6,
SORBS2, ROR1, EML2, GRM5, GSG1, CACNA1A, GALNT18, CACNB4, LARGE1, CASC15, IZUMO1
